Organism: Homo sapiens
Source: Enrichr library Jensen DISEASES
Set type: genes associated with a disease
Resource: http://diseases.jensenlab.org/

Genes (17):
KRT7, KRT13, PTEN, KRT1, CCND1, SYP, KRT14, GP5, GP6, CCDC39, CEACAM5, ODC1, HRAS, KRT5, TP53, IDH1, IDH2

Set: Papilloma
